Breast_Larsson07_47genes
Homo sapiens, GeneSigDB

Table 1. Translationally regulated genes related to the cell cycle and apoptosis NOTE: Genes annotated as related to the cell cycle apparatus and cell cycle control or belonging to the BCL2-family of apoptosis-related genes and showing a >2-fold difference in translational activity between HMEC/hTERT and HMEC/hTERT/4E are shown (the full collection is found in Supplementary Tables S5 and S6). Genes are grouped based on positive and negative effects on cell cycle progression and apoptosis.

Tissue: Breast
Study organism: Human
Platform: affy_U133Plus2
Source paper: PMID 17638893, Table11

Genes (47):
- PA2G4 (proliferation-associated 2G4)
- CD70 (CD70 molecule)
- EP300 (EP300 lysine acetyltransferase)
- CDK4 (cyclin dependent kinase 4)
- PPBP (pro-platelet basic protein)
- CKS2 (CDC28 protein kinase regulatory subunit 2)
- TXNL4B (thioredoxin like 4B)
- POLR3D (RNA polymerase III subunit D)
- ZPR1 (ZPR1 zinc finger)
- PIN1 (peptidylprolyl cis/trans isomerase, NIMA-interacting 1)
- CUL2 (cullin 2)
- BCLAF1 (BCL2 associated transcription factor 1)
- CDT1 (chromatin licensing and DNA replication factor 1)
- RAB4B (RAB4B, member RAS oncogene family)
- RHOG (ras homolog family member G)
- BIK (BCL2 interacting killer)
- NRAS (NRAS proto-oncogene, GTPase)
- CDC34 (cell division cycle 34, ubiquitin conjugating enzyme)
- EREG (epiregulin)
- INSIG1 (insulin induced gene 1)
- PGF (placental growth factor)
- SPHK1 (sphingosine kinase 1)
- ATR (ATR checkpoint kinase)
- FOSL1 (FOS like 1, AP-1 transcription factor subunit)
- GPS1 (G protein pathway suppressor 1)
- NRP1 (neuropilin 1)
- TP53BP2 (tumor protein p53 binding protein 2)
- TUSC2 (tumor suppressor 2, mitochondrial calcium regulator)
- ANAPC2 (anaphase promoting complex subunit 2)
- SERTAD1 (SERTA domain containing 1)
- BAD (BCL2 associated agonist of cell death)
- IL15RA (interleukin 15 receptor subunit alpha)
- BAK1 (BCL2 antagonist/killer 1)
- HOXC10 (homeobox C10)
- CDKN2A (cyclin dependent kinase inhibitor 2A)
- PDS5B (PDS5 cohesin associated factor B)
- EGFR (epidermal growth factor receptor)
- BCL2L1 (BCL2 like 1)
- CHMP1A (charged multivesicular body protein 1A)
- KAT2B (lysine acetyltransferase 2B)
- HRAS (HRas proto-oncogene, GTPase)
- SKP2 (S-phase kinase associated protein 2)
- IGFBP4 (insulin like growth factor binding protein 4)
- ANAPC4 (anaphase promoting complex subunit 4)
- PHB1 (prohibitin 1)
- SASS6 (SAS-6 centriolar assembly protein)
- GPS2 (G protein pathway suppressor 2)
